# isotype switching to IgG isotypes

Organism: Rattus norvegicus
Source: Gene Ontology annotations
Aspect: biological process
Evidence codes: ISO sequence orthology

The switching of activated B cells from IgM biosynthesis to biosynthesis of an IgG isotype, accomplished through a recombination process involving an intrachromosomal deletion between switch regions that reside 5' of the IgM and one of the IgG constant region gene segments in the immunoglobulin heavy chain locus.

Genes annotated directly (1):
- Hspd1 (heat shock protein family D (Hsp60) member 1): involved in, ISO

Identifier: GO:0048291
Synonyms: class switching to IgG isotypes; isotype switch recombination to IgG isotypes
Parent terms: is a isotype switching
